Disease: hypotrichosis 1
Species: Drosophila melanogaster
Database: Alliance of Genome Resources disease annotations
Description: A hypotrichosis that has material basis in a autosomal dominant mutation of the APCDD1 gene on chromosome 18p11.22.
Identifier: DOID:0110698
Synonyms: APCDD1-RELATED CONDITION; hereditary generalized hypotrichosis simplex; hereditary generelized hypotrichosis simplex; hereditary hypotrichosis simplex; HHS; HTS
Parent terms: is a autosomal dominant disease; is a hypotrichosis
Evidence codes: IEA electronic annotation

Associated genes (1):
- SmE (Small ribonucleoprotein particle protein SmE): implicated via orthology, IEA based on SNRPE (Hsa)
